thiosulfate transport
Pseudomonas aeruginosa PAO1, Gene Ontology annotations

The directed movement of thiosulfate into, out of or within a cell, or between cells, by means of some agent such as a transporter or pore.

Identifier: GO:0015709
Synonyms: thiosulphate transport
Parent terms: is a inorganic anion transport; is a sulfur compound transport
Aspect: biological process
Evidence codes: IEA electronic annotation

Genes annotated directly (1):
- cysA (sulfate.thiosulfate ABC transporter ATP-binding protein CysA): involved in, IEA
